ZNF121 (zinc finger protein 121) (part 1 of 2)
Homo sapiens, GTRD 20.06

Method: at least one ChIP-seq meta-cluster of the factor in the promoter, -1000 to +100 bp from the transcription start site

Bound genes (4623):
AAAS, AARS1, AARS2, ABCA15P, ABCA7, ABCB10, ABCB6, ABCB8, ABCB9, ABCC11, ABCC2, ABCC5, ABCD4, ABCE1, ABCG1, ABHD13, ABHD17C, ABHD2, ABHD3, ABHD4, ABLIM3, ABR, ABT1, AC002059.1, AC002310.4,
AC002550.1, AC004477.3, AC004771.4, AC005307.1, AC005330.1, AC005379.1, AC005606.1, AC005609.4, AC005625.1, AC005695.3, AC005730.3, AC005837.4, AC005840.2, AC005899.3, AC005899.6, AC005944.1, AC006213.2, AC007308.1, AC007342.1, AC007513.1, AC008083.4, AC008264.2, AC008403.3, AC008443.4, AC008537.4,
AC008572.1, AC008669.1, AC008686.1, AC008738.1, AC008738.6, AC008742.1, AC009095.1, AC009133.3, AC009318.4, AC009509.2, AC009560.1, AC010201.2, AC010245.2, AC010271.2, AC010327.5, AC010531.5, AC010761.2, AC010761.5, AC010761.6, AC010997.3, AC011445.2, AC011461.1, AC011466.1, AC011479.2, AC011491.2,
AC012358.3, AC015795.1, AC016027.1, AC017104.1, AC019080.5, AC020910.5, AC020917.2, AC020978.3, AC022098.4, AC022146.2, AC022364.1, AC022509.4, AC022916.4, AC023302.1, AC024075.2, AC026333.4, AC026620.1, AC026688.2, AC026790.1, AC027449.1, AC027682.6, AC037459.3, AC067930.1, AC068389.2, AC068831.6,
AC069148.1, AC073842.1, AC073896.4, AC073912.1, AC074032.1, AC074138.1, AC078846.1, AC079921.2, AC080162.1, AC087623.2, AC090971.5, AC091588.2, AC092295.1, AC092681.3, AC092944.1, AC093010.2, AC093152.1, AC093503.2, AC093620.1, AC096772.1, AC100791.2, AC100810.3, AC104506.1, AC104534.1, AC104564.2,
AC104777.1, AC104984.2, AC105020.1, AC105020.5, AC106028.2, AC106739.1, AC106791.2, AC106820.3, AC107081.2, AC107375.1, AC108488.1, AC109597.2, AC111170.1, AC113133.1, AC114812.2, AC114956.1, AC117503.1, AC118755.1, AC124067.4, AC126773.3, AC127002.2, AC127024.4, AC127496.5, AC129492.2, AC129510.2,
AC130456.4, AC130456.5, AC131235.3, AC132872.2, AC134349.1, AC135178.4, AC136628.1, AC138466.1, AC138811.1, AC142472.1, AC145124.1, AC145207.2, AC211433.2, AC243654.1, AC244093.4, AC245052.1, AC254629.1, AC254633.1, ACAA2, ACACA, ACADS, ACAP3, ACAT1, ACD, ACE,
ACIN1, ACLY, ACO2, ACOT7, ACOT9, ACOX1, ACOX2, ACOX3, ACP2, ACSF3, ACSL3, ACTB, ACTBP14, ACTL6B, ACTMAP, ACTR6, ACVR2B, AD000671.3, ADAM11, ADAM15, ADAM22, ADAM8, ADAM9, ADAMTS15, ADAMTS19,
ADAMTS6, ADAMTS9, ADAMTSL5, ADAP2, ADAT1, ADCY3, ADCY6, ADCY6-DT, ADD3, ADGRA3, ADGRB3, ADGRE2, ADGRE5, ADGRG1, ADGRL1, ADGRL2, ADGRV1, ADHFE1, ADIPOR1, ADIPOR2, ADK, ADNP, ADPRHL1, ADPRM, ADRA2A,
ADRM1, ADSL, AF129408.1, AFF4, AFF4-DT, AFG1L, AFMID, AGAP1, AGK, AGK-DT, AGL, AGO3, AGPAT1, AGRN, AGTR1, AHCTF1, AHCY, AHDC1, AHI1, AHRR, AHSA1, AHSA2P, AIF1, AIFM3, AIG1,
AIRIM, AJ003147.1, AJUBA, AKAP1, AKAP1-DT, AKAP8, AKT1, AKT1S1, AKT2, AKT3, AL008635.1, AL022313.2, AL022315.1, AL031432.3, AL031595.3, AL031775.1, AL031848.2, AL035420.2, AL035701.1, AL049796.1, AL050403.2, AL109811.4, AL109945.1, AL110115.2, AL121578.3,
AL133320.2, AL133499.1, AL136141.1, AL137798.1, AL137856.1, AL138966.2, AL139286.2, AL139287.1, AL139412.1, AL157932.1, AL158163.2, AL161638.1, AL162591.2, AL353651.1, AL353708.1, AL353708.3, AL355075.4, AL355112.1, AL355482.1, AL355803.1, AL356289.1, AL357552.2, AL358472.3, AL358472.4, AL358790.1,
AL359915.1, AL360012.1, AL360181.4, AL365181.4, AL365295.1, AL391834.1, AL392172.1, AL442125.1, AL449266.1, AL450267.1, AL451064.1, AL512310.9, AL513327.1, AL590408.1, AL590440.1, AL591503.1, AL591721.1, AL592295.4, AL603839.2, AL627171.1, AL645608.2, AL732314.6, ALDH16A1, ALDH18A1, ALDH7A1,
ALDOA, ALG10, ALG10B, ALG13, ALG5, ALG9, ALKBH2, ALKBH3, ALS2, ALYREF, AMIGO2, AMN1, AMN1-AS1, AMZ1, AMZ2, ANAPC1, ANAPC5, ANG, ANGPT2, ANGPTL4, ANK1, ANK3, ANKFY1, ANKHD1, ANKLE2,
ANKRD13A, ANKRD18B, ANKRD19P, ANKRD33B, ANKRD34A, ANKRD34B, ANKRD49, ANKRD50, ANKRD6, ANKS1A, ANKS1B, ANO6, ANO8, ANP32A, ANP32B, ANP32E, ANTKMT, ANXA11, ANXA2, ANXA2R, ANXA4, AOPEP, AP000255.1, AP000345.2, AP000640.1,
AP001107.3, AP001178.1, AP001412.1, AP001437.1, AP001625.1, AP002478.2, AP005329.3, AP006545.1, AP1B1, AP1S2, AP2A2, AP2B1, AP3B1, AP3S2, AP4M1, AP5Z1, APAF1, APBA3, APC, APLP1, APOL2, APOOL, APPL1, APRT, AQR,
AREL1, ARF1, ARF3, ARFGAP3, ARFGEF1, ARFGEF2, ARHGAP1, ARHGAP15, ARHGAP24, ARHGAP27, ARHGAP4, ARHGAP40, ARHGAP5, ARHGDIA, ARHGEF16, ARHGEF18, ARHGEF19, ARHGEF2, ARID1A, ARID2, ARID3A, ARID4B, ARID5A, ARL13A, ARL17A,
ARL2BP, ARL3, ARL4A, ARL5C, ARL6IP1, ARMH3, ARPC4, ARPC4-TTLL3, ARRB1, ARRB2, ARRDC2, ARSA, ART5, ARVCF, ASB1, ASB13, ASB16-AS1, ASB2, ASCC1, ASIC1, ASPHD1, ASPHD2, ASPSCR1, ASS1P7, ASTE1,
ATAD2, ATF7IP, ATG4B, ATG4D, ATL2, ATM, ATOSB, ATP11B, ATP13A2, ATP1A3, ATP2B4, ATP5MC1, ATP5MC2, ATP5PF, ATP6AP1, ATP6AP1-DT, ATP6V0A1, ATP6V1H, ATPAF1, ATRN, ATXN2, ATXN2L, ATXN7L1, AURKAIP1, AURKB,
AVIL, B3GAT2, B3GNT3, B3GNT5, B4GALNT3, B4GALT4, B4GALT7, BACC1, BACE1, BACH2, BAG4, BANF1, BANP, BARHL1, BATF3, BAX, BAZ1A-AS1, BAZ2A, BBC3, BBS10, BBS2, BBS4, BCAN-AS2, BCAP29, BCAP31,
BCAR3, BCAT1, BCAT2, BCL2, BCL2L12, BCL2L13, BCL2L2, BCL2L2-PABPN1, BCL7B, BCL9L, BCO2, BCRP2, BDNF, BEGAIN, BEND3, BEND7, BEST1, BEST2, BEST3, BEX3, BFSP1, BHLHA15, BHLHE40-AS1, BICRA, BIN3,
BIVM, BLOC1S2, BLTP2, BLVRA, BLVRB, BMI1, BMP2K, BMP2K-DT, BMP2KL, BMS1, BNIP1, BNIP3L, BOD1L1, BRAT1, BRCA1, BRD2, BRD8, BRF1, BRF2, BRI3, BRIX1, BRK1, BRWD1, BSG, BTBD8,
BTBD9, BTF3, BTG1, BTG3, BTK, BTN2A2, BTRC, BUD23, BX284668.6, BX323046.1, C10orf88, C10orf95, C10orf95-AS1, C11orf52, C11orf65, C12orf75, C12orf76, C14orf93, C15orf61, C16orf95, C16orf96, C17orf75, C19orf12, C19orf25, C19orf44,
C19orf47, C19orf48P, C19orf53, C1orf105, C1orf167, C1orf198, C1orf35, C1QTNF1, C1QTNF3, C1QTNF6, C1QTNF8, C1R, C1RL, C1RL-AS1, C2, C20orf204, C20orf96, C21orf58, C22orf46P, C3orf38, C5AR1, C5orf22, C5orf34, C6orf132, C9orf40,
CABLES1, CABP4, CACNA1A, CACTIN, CACYBP, CADPS2, CALCOCO1, CALD1, CALM1, CALM2, CALR3, CAMK2B, CAMK2D, CAMK2G, CAMK2N1, CAND2, CANX, CAPG, CAPN1, CAPN2, CAPNS1, CAPRIN1, CAPS2, CAPZA1, CARD10,
CARD8, CARF, CARNS1, CARS2, CASC3, CASD1, CASKIN2, CASP10, CASTOR1, CASTOR3P, CATSPERG, CBFA2T2, CBLN3, CBX1, CBX3, CBX7, CBX8, CCAR2, CCBE1, CCDC106, CCDC107, CCDC124, CCDC134, CCDC138, CCDC142,
CCDC159, CCDC163, CCDC186, CCDC188, CCDC194, CCDC25, CCDC28B, CCDC32, CCDC34, CCDC47, CCDC57, CCDC69, CCDC74BP1, CCDC77, CCDC85C, CCDC88C, CCDC9, CCDC91, CCDC92B, CCL25, CCL26, CCL27, CCL5-AS1, CCNF, CCNG1,
CCNI2, CCNY, CCNYL1, CCSAP, CCSER2, CCT3, CCT4, CCT6A, CCT8, CD2AP, CD300LG, CD79A, CD82-AS1, CD99, CDAN1, CDC14A, CDC16, CDC26, CDC27, CDC42BPA, CDC42EP1, CDC42SE1, CDCA7, CDH23, CDH24,
CDH3, CDK10, CDK11B, CDK18, CDK5RAP1, CDK6, CDK9, CDKL1, CDKN1B, CDKN2A, CDKN3, CDNF, CDT1, CDYL, CDYL-AS1, CEACAM16, CEACAM22P, CEBPG, CECR2, CECR3, CELF5, CELF6, CENATAC, CEND1, CENPH,
CENPL, CENPM, CENPNP1, CENPT, CENPW, CEP104, CEP170, CEP250, CEP290, CEP350, CEP41, CEP55, CEP57, CEP68, CEP70, CEP76, CEP78, CEP85, CEP85L, CEP89, CEPT1, CERS4, CERT1, CES2, CES3,
CES5A, CFAP144, CFAP184, CFAP20, CFAP44, CFAP52, CFAP53, CFAP65, CFAP70, CFL1P1, CFL2, CFLAR, CGGBP1, CH25H, CHAC2, CHADL, CHCHD1, CHD1, CHD2, CHD3, CHD9, CHDH, CHEK1, CHEK2, CHKB,
CHKB-CPT1B, CHKB-DT, CHLSN, CHMP4C, CHST12, CHST14, CHTOP, CHUK, CHURC1, CHURC1-FNTB, CIB2, CIBAR1, CIBAR2, CIC, CIDEC, CIDECP1, CILP2, CIMAP1B, CIMIP2B, CIRBP, CIRBP-AS1, CIT, CKAP2, CKAP2-DT, CKAP5,
CKLF-CMTM1, CLASRP, CLCC1, CLDN3, CLEC2A, CLEC4G, CLK1, CLK3, CLN8, CLP1, CLPB, CLPP, CLPTM1, CLPTM1L, CLTC, CLUL1, CMC2, CMTM3, CMTR1, CNBD2, CNN1, CNN2, CNNM2, CNNM4, CNOT1,
CNOT11, CNOT12, CNOT8, CNP, CNPY3, CNTD1, COA3, COA6, COASY, COIL, COL16A1, COL26A1, COL5A3, COL6A1, COL6A2, COL9A3, COMMD2, COMMD4, COMMD5, COMMD7, COMT, COMTD1, COPB2, COPG1, COPS2,
COPS6, COPS7A, COPS7B, COPZ1, COPZ2, COQ5, COQ7, CORO6, CORO7, COTL1, COX10, COX14, COX16, COX17, COX20, COX6A1, COX6A2, COX6B1, COX7A1, COX7A2L, COXFA4L2, COXFA4L3, CPD, CPEB1, CPLANE1,
CPN1, CPNE2, CPSF4, CPSF7, CPT1C, CRACD, CRAT, CRCP, CREB3L4, CREB5, CREBBP, CRELD1, CREM, CRHR1, CRK, CRKL, CRLF3, CROCCP2, CROCCP3, CRTAC1, CRTC3, CRYM, CRYZL1, CSF1R, CSF3,
CSK, CSNK1E, CSNK2B, CSRNP1, CSRNP2, CSTF2, CTBS, CTCF, CTDP1, CTNNA1, CTNNB1, CTNNBIP1-AS1, CTNND1, CTPS1, CTRC, CTSB, CTSH, CTTN, CTTNBP2NL, CTU2, CUEDC1, CUEDC2, CUL3, CUL4A, CUL5,
CUL9, CXXC4, CXXC5, CYB561, CYB561A3, CYB5D2, CYB5R3, CYB5R4, CYBA, CYBC1, CYCS, CYFIP2, CYP1A1, CYP20A1, CYP2U1, CYSRT1, CYTH1, D2HGDH, DAAM1, DACT1, DAGLB, DALRD3, DAPK2, DAPK3, DAZAP1,
DAZAP2, DBF4B, DBN1, DBNL, DCAF1, DCAF11, DCAF6, DCAKD, DCDC1, DCDC2, DCP1A, DCTN1, DCTN4, DCTN5, DCTPP1, DCUN1D2, DCUN1D4, DDAH2, DDB1, DDIT4, DDIT4-AS1, DDR1, DDX11, DDX17, DDX31,
DDX3X, DDX42, DDX46, DDX47, DDX54, DDX55, DDX59, DEAF1, DEDD, DEDD2, DEFB122, DENND1C, DENND2B, DENND2C, DENND3, DENND5B, DENND5B-AS1, DENND6B, DES, DFFB, DGAT1, DGCR8, DGKA, DGLUCY, DHFR2,
DHODH, DHRS7, DHTKD1, DHX37, DHX38, DIAPH1, DIP2B, DIP2C, DIPK1B, DIPK2A, DIS3L, DISC1, DLC1, DLG3, DLGAP1, DLST, DLX2-DT, DMAP1, DMC1, DMKN, DMPK, DMTF1, DNAAF3, DNAH14, DNAH2,
DNAI3, DNAI4, DNAJA4, DNAJB1, DNAJB11, DNAJB12, DNAJB14, DNAJB2, DNAJC1, DNAJC10, DNAJC11, DNAJC12, DNAJC18, DNAJC22, DNAJC24, DNAJC25, DNAJC25-GNG10, DNAJC3, DNAJC3-DT, DNAJC6, DNAJC8, DNAJC9, DNM1L, DNM2, DNM3,
DNMT1, DNMT3A, DOCK5, DOCK7, DOCK8-AS1, DOHH, DONSON, DOT1L, DPEP2, DPF2, DPP9, DPY19L3-DT, DR1, DRAM1, DRAM2, DRC10, DRC5, DRG2, DST, DSTN, DTWD1, DTWD2, DUSP14, DUSP6, DYNC1H1,
DYNC1I2, DYNC2LI1, DYNLL2, DYNLRB1, DYRK1A, DYRK2, DZANK1, E2F2, E2F3-IT1, E2F4, E2F8, EAPP, EBPL, ECD, ECI1, ECI2, ECSCR, ECSIT, EDEM1, EDF1, EDRF1, EDRF1-DT, EEA1, EED, EEF1D,
EEPD1, EFCAB14, EFCAB5, EFCAB7, EFEMP2, EFHD1, EFNB1, EFTUD2, EGR1, EHBP1, EHMT1, EHMT2, EID2B, EIF1, EIF1AD, EIF1AX-AS1, EIF2AK1, EIF2AK3, EIF2B1, EIF2B5, EIF2D, EIF2S3, EIF3A, EIF3B, EIF3D,
EIF3E, EIF3G, EIF3L, EIF4A3, EIF4BP3, EIF4ENIF1, EIF4G1, EIF4G2, ELAPOR1, ELF2, ELL, ELMOD3, ELOA, ELOVL1, ELP3, EMC1, EMC4, EMC6, EMC9, EME2, EMG1, EMG1-1, EML1, EML2, EML5,
ENAH, ENDOV, ENOSF1, ENPP3, ENPP4, ENSG00000064489, ENSG00000100101, ENSG00000103200, ENSG00000111671, ENSG00000115239, ENSG00000116957, ENSG00000145391, ENSG00000145979, ENSG00000159216, ENSG00000163156, ENSG00000169093, ENSG00000170919, ENSG00000173810, ENSG00000176222, ENSG00000181222, ENSG00000182109, ENSG00000186301, ENSG00000186854, ENSG00000188002, ENSG00000188280,
ENSG00000188365, ENSG00000196114, ENSG00000196433, ENSG00000196605, ENSG00000197182, ENSG00000197912, ENSG00000201428, ENSG00000203363, ENSG00000203761, ENSG00000204529, ENSG00000205794, ENSG00000206120, ENSG00000213277, ENSG00000213297, ENSG00000213525, ENSG00000213904, ENSG00000214369, ENSG00000214433, ENSG00000214890, ENSG00000214975, ENSG00000215049, ENSG00000215156, ENSG00000215158, ENSG00000215467, ENSG00000215478,
ENSG00000215838, ENSG00000216519, ENSG00000216775, ENSG00000217718, ENSG00000218749, ENSG00000219565, ENSG00000219993, ENSG00000223039, ENSG00000223503, ENSG00000223505, ENSG00000223635, ENSG00000223745, ENSG00000223797, ENSG00000223946, ENSG00000224032, ENSG00000224100, ENSG00000224157, ENSG00000224273, ENSG00000224441, ENSG00000224476, ENSG00000224543, ENSG00000224579, ENSG00000224629, ENSG00000224885, ENSG00000224906,
ENSG00000225039, ENSG00000225727, ENSG00000225969, ENSG00000226025, ENSG00000226261, ENSG00000226510, ENSG00000226570, ENSG00000226961, ENSG00000226971, ENSG00000227036, ENSG00000227038, ENSG00000227141, ENSG00000227383, ENSG00000227540, ENSG00000227702, ENSG00000227799, ENSG00000227814, ENSG00000227938, ENSG00000228044, ENSG00000228191, ENSG00000228265, ENSG00000228274, ENSG00000228322, ENSG00000228393, ENSG00000228477,
ENSG00000228615, ENSG00000228638, ENSG00000228801, ENSG00000228839, ENSG00000229032, ENSG00000229388, ENSG00000229498, ENSG00000229609, ENSG00000230021, ENSG00000230124, ENSG00000230157, ENSG00000230244, ENSG00000230485, ENSG00000230555, ENSG00000230641, ENSG00000230769, ENSG00000230955, ENSG00000230993, ENSG00000231294, ENSG00000231398, ENSG00000231702, ENSG00000231802, ENSG00000231907, ENSG00000231920, ENSG00000232022,
ENSG00000232412, ENSG00000232882, ENSG00000233018, ENSG00000233672, ENSG00000233825, ENSG00000233836, ENSG00000233848, ENSG00000234509, ENSG00000235129, ENSG00000235224, ENSG00000235438, ENSG00000235586, ENSG00000235804, ENSG00000235912, ENSG00000236352, ENSG00000236445, ENSG00000236535, ENSG00000236542, ENSG00000236677, ENSG00000236763, ENSG00000236827, ENSG00000236867, ENSG00000236894, ENSG00000237126, ENSG00000237329,
ENSG00000237646, ENSG00000237938, ENSG00000237945, ENSG00000238045, ENSG00000238221, ENSG00000238251, ENSG00000239392, ENSG00000239527, ENSG00000240790, ENSG00000241102, ENSG00000241146, ENSG00000241318, ENSG00000241573, ENSG00000242154, ENSG00000242162, ENSG00000242675, ENSG00000242687, ENSG00000243501, ENSG00000243802, ENSG00000243864, ENSG00000245904, ENSG00000246250, ENSG00000248275, ENSG00000248587, ENSG00000248668,
ENSG00000248949, ENSG00000249112, ENSG00000249209, ENSG00000249302, ENSG00000249421, ENSG00000249572, ENSG00000249786, ENSG00000250061, ENSG00000250264, ENSG00000250339, ENSG00000250432, ENSG00000250519, ENSG00000250629, ENSG00000250654, ENSG00000250770, ENSG00000250890, ENSG00000251131, ENSG00000251161, ENSG00000251396, ENSG00000251484, ENSG00000251537, ENSG00000252211, ENSG00000252850, ENSG00000253047, ENSG00000253135,
ENSG00000253290, ENSG00000253346, ENSG00000253382, ENSG00000253480, ENSG00000253567, ENSG00000254363, ENSG00000254732, ENSG00000254860, ENSG00000254871, ENSG00000254929, ENSG00000254985, ENSG00000255104, ENSG00000255121, ENSG00000255200, ENSG00000255232, ENSG00000255339, ENSG00000255439, ENSG00000255463, ENSG00000255471, ENSG00000255508, ENSG00000255568, ENSG00000255790, ENSG00000255966, ENSG00000256098, ENSG00000256159,
ENSG00000256164, ENSG00000256196, ENSG00000256262, ENSG00000256448, ENSG00000256465, ENSG00000256540, ENSG00000256640, ENSG00000256664, ENSG00000256904, ENSG00000257129, ENSG00000257155, ENSG00000257342, ENSG00000257489, ENSG00000257576, ENSG00000257658, ENSG00000257681, ENSG00000257767, ENSG00000257954, ENSG00000258101, ENSG00000258244, ENSG00000258325, ENSG00000258384, ENSG00000258466, ENSG00000258531, ENSG00000258653,
ENSG00000258665, ENSG00000258741, ENSG00000258777, ENSG00000258813, ENSG00000258870, ENSG00000258996, ENSG00000259066, ENSG00000259088, ENSG00000259108, ENSG00000259171, ENSG00000259404, ENSG00000259424, ENSG00000259467, ENSG00000259474, ENSG00000259522, ENSG00000259580, ENSG00000259712, ENSG00000259725, ENSG00000259843, ENSG00000259984, ENSG00000260081, ENSG00000260173, ENSG00000260249, ENSG00000260282, ENSG00000260340,
ENSG00000260342, ENSG00000260410, ENSG00000260411, ENSG00000260441, ENSG00000260475, ENSG00000260576, ENSG00000260657, ENSG00000260766, ENSG00000260927, ENSG00000260991, ENSG00000261071, ENSG00000261094, ENSG00000261147, ENSG00000261353, ENSG00000261458, ENSG00000261588, ENSG00000261672, ENSG00000261884, ENSG00000261886, ENSG00000262001, ENSG00000262445, ENSG00000262539, ENSG00000262633, ENSG00000262703, ENSG00000263020,
ENSG00000263307, ENSG00000263370, ENSG00000263731, ENSG00000263809, ENSG00000263963, ENSG00000264538, ENSG00000264662, ENSG00000264860, ENSG00000265342, ENSG00000265415, ENSG00000265815, ENSG00000265888, ENSG00000266473, ENSG00000266575, ENSG00000266802, ENSG00000266891, ENSG00000267001, ENSG00000267174, ENSG00000267178, ENSG00000267191, ENSG00000267280, ENSG00000267314, ENSG00000267317, ENSG00000267319, ENSG00000267446,
ENSG00000267463, ENSG00000267475, ENSG00000267480, ENSG00000267484, ENSG00000267581, ENSG00000267653, ENSG00000267691, ENSG00000267736, ENSG00000267737, ENSG00000267740, ENSG00000267786, ENSG00000267874, ENSG00000268173, ENSG00000268193, ENSG00000268230, ENSG00000268543, ENSG00000268643, ENSG00000268858, ENSG00000268884, ENSG00000269145, ENSG00000269565, ENSG00000269584, ENSG00000269706, ENSG00000269749, ENSG00000269859,
ENSG00000269921, ENSG00000269968, ENSG00000269978, ENSG00000270177, ENSG00000270255, ENSG00000270287, ENSG00000270313, ENSG00000270504, ENSG00000270598, ENSG00000270775, ENSG00000270876, ENSG00000270892, ENSG00000270982, ENSG00000271119, ENSG00000271192, ENSG00000271264, ENSG00000271278, ENSG00000271343, ENSG00000271404, ENSG00000271443, ENSG00000271576, ENSG00000271888, ENSG00000272086, ENSG00000272162, ENSG00000272195,
ENSG00000272273, ENSG00000272523, ENSG00000272524, ENSG00000272647, ENSG00000272657, ENSG00000272662, ENSG00000272677, ENSG00000272752, ENSG00000272772, ENSG00000272801, ENSG00000272931, ENSG00000273084, ENSG00000273189, ENSG00000273272, ENSG00000273433, ENSG00000273537, ENSG00000273541, ENSG00000274259, ENSG00000274430, ENSG00000275011, ENSG00000275038, ENSG00000275198, ENSG00000275406, ENSG00000275646, ENSG00000276784,
ENSG00000276991, ENSG00000277108, ENSG00000277444, ENSG00000277524, ENSG00000277715, ENSG00000277967, ENSG00000278586, ENSG00000278842, ENSG00000278876, ENSG00000278883, ENSG00000278948, ENSG00000278977, ENSG00000279029, ENSG00000279089, ENSG00000279140, ENSG00000279214, ENSG00000279251, ENSG00000279262, ENSG00000279283, ENSG00000279306, ENSG00000279322, ENSG00000279337, ENSG00000279370, ENSG00000279422, ENSG00000279439,
ENSG00000279583, ENSG00000279650, ENSG00000279686, ENSG00000279699, ENSG00000279753, ENSG00000279799, ENSG00000279814, ENSG00000279835, ENSG00000279838, ENSG00000279840, ENSG00000279877, ENSG00000279901, ENSG00000279937, ENSG00000279953, ENSG00000279957, ENSG00000280004, ENSG00000280017, ENSG00000280063, ENSG00000280097, ENSG00000280132, ENSG00000280137, ENSG00000280187, ENSG00000280214, ENSG00000280351, ENSG00000280359,
ENSG00000280403, ENSG00000280408, ENSG00000280429, ENSG00000280530, ENSG00000280603, ENSG00000280817, ENSG00000280893, ENSG00000281112, ENSG00000281781, ENSG00000282381, ENSG00000282855, ENSG00000282885, ENSG00000283084, ENSG00000283189, ENSG00000283245, ENSG00000283249, ENSG00000283332, ENSG00000283583, ENSG00000283619, ENTPD6, ENTPD7, ENTR1, EOLA1, EOLA1-DT, EPB41,
EPB41L3, EPCAM, EPHA10, EPHA2, EPHA4, EPHB3, EPHB4, EPHB6, EPHX2, EPM2A-DT, EPN3, EPOR, ERAP1, ERAP2, ERBB3, ERBIN, ERC1, ERCC1, ERCC8, ERF, ERH, ERICH2, ERLNC1, ERMAP, ERMP1,
ERP44, ESCO1, ESPL1, ESYT1, ESYT2, ETFA, ETV6, EVA1B, EVA1C, EVL, EWSAT1, EWSR1, EXD3, EXOC3L1, EXOC3L2, EXOC3L4, EXOC7, EXOC8, EXOSC10, EXOSC2, EXOSC6, EXOSC8, EXOSC9, EXT2, EXTL2,
EYA1, EZR, F11R, F12, F3, F8, FAAP100, FAAP20, FADS1, FADS3, FAHD1, FAM107B, FAM110A, FAM114A2, FAM117A, FAM133B, FAM13A, FAM13B, FAM149A, FAM149DP, FAM151B-DT, FAM161B, FAM184A, FAM193B, FAM222A,
FAM227B, FAM228B, FAM234B, FAM32A, FAM43B, FAM76B, FAM81A, FAM86B1, FAM89A, FAM8A1, FANCA, FANCD2, FANCD2OS, FANCG, FARP1, FAS, FASTK, FASTKD5, FAXC, FAXDC2, FBL, FBLN2, FBLN5, FBN3, FBXL19,
FBXL2, FBXO17, FBXO22, FBXO25, FBXO27, FBXO30, FBXO31, FBXO46, FBXO9, FBXW4, FBXW7, FBXW9, FCF1, FCGRT, FCHO1, FDFT1, FDX1, FEM1B, FGD4, FGD6, FGFBP3, FGFR1, FGFR4, FHAD1, FHIP1B,
FHIP2B, FHOD1, FIGNL2-DT, FIRRM, FIS1, FKBP1B, FKBP4, FKBP8, FKBPL, FLAD1, FLJ20712, FLJ42393, FLNA, FLOT1, FLT3LG, FLVCR1, FMC1, FMO5, FNDC3B, FNDC5, FNTA, FO704657.1, FOSB, FOSL1, FOSL2,
FOXA3, FOXJ2, FOXJ3, FOXK1, FOXK2, FOXO3, FRA10AC1, FRAT2, FREM2, FRMD3-AS1, FRMD4A, FRMD4B, FSAF1, FSCN1, FSCN3, FST, FTCD, FTL, FTX, FUS, FUT3, FUT7, FUT8, FXR2, FYN,
FYRD1, FZD2, FZD7, FZR1, G2E3, G6PC1, G6PC3, G6PD, GABARAPL1, GABARAPL2, GABPA, GABPB2, GABRD, GADD45B, GALK2, GALM, GALNT10, GALNT11, GALNT12, GALNT16, GALNT3, GALNTL5, GALT, GAMT, GAP43,
GAPDH, GARNL3, GARRE1, GAS2L1, GAS5, GATAD2B, GATD1, GBA1, GCN1, GCNT2, GCSHP2, GDE1, GDF15, GDNF, GDPD1, GET1, GFAP, GFI1, GFM2, GFRA1, GFRA2, GFRA3, GGA1, GGCT, GGCTP1,
GGT1, GHDC, GHET1, GID4, GIN1, GINS2, GIPC1, GIT1, GJA8, GJB1, GJC1, GLDC, GLI1, GLIS2, GLIS3, GLO1, GLUD1, GLYATL1, GLYATL2, GMEB1, GMEB2, GMNN, GNA12, GNA15-DT, GNAL,
GNB2, GNB3, GNE, GNG12, GNG7, GNMT, GOLGA2, GOLGA8B, GOLIM4, GOSR2, GPAA1, GPANK1, GPAT4, GPATCH2, GPATCH3, GPATCH4, GPATCH8, GPBP1, GPBP1L1, GPC6, GPI, GPN3, GPNMB, GPR107, GPR137,
GPR146, GPR17, GPR39, GPR78, GPRASP3, GPRC5A, GPRC5C, GPSM2, GPSM3, GPX4, GPX8, GRAMD1A, GRAMD1B, GRAMD2A, GRB14, GRB2, GRIA3, GRIK4, GRIN2C, GRK6, GRPEL2, GSDMA, GSE1, GSK3B-DT, GSKIP,
GSR, GSS, GSTCD, GSTO2, GTF2H4, GTF2I, GTF2IRD1, GTF3C2, GTF3C3, GTF3C5, GTPBP3, GUCD1, GUK1, GULP1, H1-9P, H2AC12, H2AX, H2BC12, H3-3B, H3C9P, H3P41, HADHA, HAGH, HAMP, HAP1,
HAPSTR1, HAT1, HAUS4, HAUS5, HBP1, HCG15, HCG22, HCG27, HCG9, HCN3, HCP5, HDAC1, HDAC10, HDAC5, HDAC6, HDDC3, HDLBP, HEATR5A, HEATR5A-DT, HECTD4, HEG1, HELQ, HELZ2, HEMK1, HERC4,
HERC6, HES4, HES5, HEXA-AS1, HEXD, HFM1, HGH1, HGSNAT, HHAT, HHIPL2, HID1-AS1, HIF1AP1, HIGD2B, HIKESHIP2, HIP1R, HIPK1, HK1, HK2, HLA-DPB1, HLA-DQB1, HLA-F, HLCS-AS1, HLF, HLX, HM13,
HMBS, HMCN2, HMG20B, HMGB1, HMGN1, HMGN2, HMGN4, HMGXB3, HMGXB4, HMOX2, HNRNPC, HNRNPD, HNRNPF, HNRNPH3, HNRNPK, HNRNPLL, HNRNPMP2, HNRNPR, HNRNPU, HNRNPUL2, HNRNPUL2-BSCL2, HOMEZ, HOOK2, HOOK3, HOXA-AS3,
HOXA3, HOXB6, HOXB8, HOXC13, HOXC5, HOXC6, HP1BP3, HPN, HPS4, HRCT1, hsa-mir-423, HSBP1L1, HSD11B1L, HSP90AA1, HSP90AB1, HSPA12A, HSPA1B, HSPA4, HSPA4L, HSPB1, HSPB3, HSPB6, HTR3E, HUS1, HUWE1
